# Dementia Of Frontal Lobe

Organism: Homo sapiens
Source: Enrichr library GeDiPNet 2023
Set type: genes associated with a disease
Resource: http://gedipnet.bicnirrh.res.in/

Genes (17):
- CHCHD10 (coiled-coil-helix-coiled-coil-helix domain containing 10)
- CSF1R (colony stimulating factor 1 receptor)
- DNAJC6 (DnaJ heat shock protein family (Hsp40) member C6)
- HTRA2 (HtrA serine peptidase 2)
- LRRK2 (leucine rich repeat kinase 2)
- MAPT (microtubule associated protein tau)
- PARK7 (Parkinsonism associated deglycase)
- PINK1 (PTEN induced kinase 1)
- PODXL (podocalyxin like)
- PRKN (parkin RBR E3 ubiquitin protein ligase)
- PSEN1 (presenilin 1)
- SNCA (synuclein alpha)
- TBP (TATA-box binding protein)
- TREM2 (triggering receptor expressed on myeloid cells 2)
- TYROBP (transmembrane immune signaling adaptor TYROBP)
- UCHL1 (ubiquitin C-terminal hydrolase L1)
- VPS13C (vacuolar protein sorting 13 homolog C)
